Structure: Cappppd
Species: Caenorhabditis elegans
Database: WormBase anatomy annotations
Description: Embryonic cell of pedigree Cappppd.
Identifier: WBbt:0006537
Parent terms: is a body wall muscle cell from C lineage; is a embryonic cell; is a DML muscle

Genes expressed here (3):
- hcp-3 (Histone H3-like centromeric protein hcp-3): uncertain, WBPaper00005281
- hlh-1 (Myoblast determination protein 1 homolog): WBPaper00001358; WBPaper00002044
- pha-1 (F-box domain-containing protein;FTH domain-containing protein): WBPaper00002047
